Organism: Homo sapiens
Source: miEAA, miRTarBase mature

microRNAs (4):
hsa-miR-16-5p hsa-miR-192-5p hsa-miR-215-5p hsa-miR-15a-5p

microRNA set: PRIMPOL
